Disease: distal arthrogryposis type 1
Species: Mus musculus
Database: Alliance of Genome Resources disease annotations
Description: A distal arthrogryposis characterized by autosomal domiant inheritance of contractures of the distal regions of the hands and feet with no facial involvement or other anomalies.
Identifier: DOID:0111596
Synonyms: AMCD1; DA1; digitotalar dysmorphism; distal arthrogryposis multiplex congenita, type 1; distal arthrogryposis multiplex congenita, type I; hereditary ulnar drift
Parent terms: is a distal arthrogryposis; is a Congenital Foot Deformities; is a Congenital Hand Deformities
Child terms with annotated genes: distal arthrogryposis type 1A (2); distal arthrogryposis type 1B (1); distal arthrogryposis type 1C (1)
Evidence codes: IEA electronic annotation

Associated genes (11):
- Myh1 (myosin, heavy polypeptide 1, skeletal muscle, adult): implicated via orthology, IEA based on Mhc (Dme)
- Myh13 (myosin, heavy polypeptide 13, skeletal muscle): implicated via orthology, IEA based on Mhc (Dme)
- Myh15 (myosin, heavy chain 15): implicated via orthology, IEA based on Mhc (Dme)
- Myh2 (myosin, heavy polypeptide 2, skeletal muscle, adult): implicated via orthology, IEA based on Mhc (Dme)
- Myh3 (myosin, heavy polypeptide 3, skeletal muscle, embryonic): implicated via orthology, IEA based on Mhc (Dme)
- Myh4 (myosin, heavy polypeptide 4, skeletal muscle): implicated via orthology, IEA based on Mhc (Dme)
- Myh6 (myosin, heavy polypeptide 6, cardiac muscle, alpha): implicated via orthology, IEA based on Mhc (Dme)
- Myh7 (myosin, heavy polypeptide 7, cardiac muscle, beta): implicated via orthology, IEA based on Mhc (Dme)
- Myh7b (myosin, heavy chain 7B, cardiac muscle, beta): implicated via orthology, IEA based on Mhc (Dme)
- Myh8 (myosin, heavy polypeptide 8, skeletal muscle, perinatal): implicated via orthology, IEA based on Mhc (Dme)
- Tpm2 (tropomyosin 2, beta): implicated via orthology, IEA based on TPM2 (Hsa)

Further genes annotated to more specific terms (2):
- Mylpf (myosin light chain, phosphorylatable, fast skeletal muscle)
- Mybpc1 (myosin binding protein C, slow-type)
